Gene set: volumesensitive
Species: Homo sapiens
Database: Harmonizome dataset GeneRIF Biological Term Annotations
Set type: biological term
Association: gene-biological term associations from literature-supported statements describing functions of genes
Measurement: association by literature curation

Genes (9):
- ANO6 (anoctamin 6)
- CLCN3 (Cl-/H+ antiporter 3)
- KCNN4 (potassium calcium-activated channel subfamily N member 4)
- MYLK (myosin light chain kinase)
- SLC12A4 (solute carrier family 12 member 4)
- SLC12A5 (solute carrier family 12 member 5)
- SLC12A6 (solute carrier family 12 member 6)
- SLC12A7 (solute carrier family 12 member 7)
- SLC4A1 (solute carrier family 4 member 1 (Diego blood group))
